Organism: Xenopus laevis
Source: Alliance of Genome Resources disease annotations
Evidence codes: IEA electronic annotation

Associated genes (2):
- dhh.L (desert hedgehog L homeolog): implicated via orthology, IEA based on DHH (Hsa)
- dhh.S (desert hedgehog S homeolog): implicated via orthology, IEA based on DHH (Hsa)

Disease: 46,XY sex reversal 7
A 46 XY sex reversal characterized by an XY karyotype, phenotypically female genitalia and failure to develop secondary sexual characteristics at puberty including menstruation that has material basis in homozygous or compound heterozygous mutation in DHH on chromosome 12q13.12.
Identifier: DOID:0111774
Synonyms: DHH-related 46,XY gonadal dysgenesis, complete; DHH-related 46,XY gonadal dysgenesis, complete or partial; DHH-related 46,XY sex reversal, partial or complete; GDXYM; SRXY7; XY gonadal dysgenesis, male limited
Parent terms: is a autosomal recessive disease; is a 46,XY complete gonadal dysgenesis
